ZNF763 (zinc finger protein 763)
Homo sapiens, ChEA3 tissue library, retina

Content: genes co-expressed with the factor in samples of this tissue

Co-expressed genes (300):
ZNF211, ZNF671, ZNF606, ZNF181, ZNF134, ZNF627, ZNF302, ZNF253, ZNF304, RSPH14, ZNF615, ZNF737, ZNF776, ZNF420, ZIK1, ZNF491, RP5-981L23.2, ZNF582, ZNF577, ZNF781, AMZ2P1, ZNF461, ZNF136, LAMTOR3, ZMAT1,
ZNF180, ZNF404, SPIN3, AC074141.3, ZNF260, ULK2, GPRASP3, RAB28P5, EPX, PCMTD2, TTC3, ZNF227, ZNF24, ZNF337, ZFP3, MAGOH2P, GPRASP2, CECR2, AC006116.22, HSDL1, ZNF222, ZNF350, ZFP1, ZNF254, HMGN1,
SS18L1, BEX4, ZNF841, ZNF132, FAM219B, PRPSAP2, USP51, MMD, CTD-3018O17.5, ZNF112, ZNF711, RTL5, VEZF1, DLG3, VN1R108P, ZNF329, TARS3, ZNF417, ZNF433, ZNF607, ZSCAN26, DPY19L3, ZNF649, PAK5, PABPC5,
ZNF616, ZFP90, CASC3, PARP16, ATXN7L3B, TCEAL7, ZNF550, ZNF614, RFPL3S, LRRC37B, CEP95, KIZ, POLI, RP4-669P10.19, RNF146, ZNF709, ZNF418, ANKRD46, MSI2, ZNF154, SUGP2, ZNF30, HTATSF1, PJA1, ZNF536,
ANP32A, ZNF586, ZNF160, ZNF230, ZNF559, OFD1, PHF10, ZNF334, ZNF443, SATB1, ZBED5, ZFP30, ZNF175, YTHDC1, ZNF502, ZNF610, ZNF146, RAB39B, EPM2AIP1, ZNF565, RHOT1, ZNF512, VN1R1, SEZ6L, PCYT1B,
ARMCX1, TRAPPC13P1, RABEP1, HDHD2, RP11-835E18.4, PNMA8A, DDX17, ZNF528, NEXMIF, ZNF397, MTMR3, GATM, PAIP2, WSB1, DNALI1, ZIC3, ZNF558, ZNF22, TCP10L3, YPEL1, INTS6L, ZNF415, EIF4A2, MAGEE2, GTF2IP4,
ZNF594, GOLGA6L9, SMIM17, ZNF700, RP11-255H23.2, CES5AP1, MBTD1, RNF38, RP11-266L9.6, ZNF772, CFDP1, IFT27, RP11-242D8.2, PAFAH1B1, KDM6A, ZNF10, CLDND1, MSL1, RCHY1, RRN3P1, ZNF551, RALGPS1, KCTD15, SCML2P2, TCP10L,
NRIP1, ZNF32, RRAGB, CIRBP, HMG20A, SRSF5, RNMT, ZNF844, ATOSA, LUC7L3, ZNF821, ZSWIM3, C21orf91, PAXBP1, TM2D3, CH17-258A22.4, CDH20, AC074141.1, EXD2, OCIAD1, OGA, GPCPD1, EML1, ARK2C, ELP2,
FMR1, PIAS1, PJA2, CELF6, NAP1L3, TMEM170A, LZTFL1, DYNLRB2, COIL, TAF9B, KDM3A, DYRK1A, PAK3, TMEM121B, ZNF135, BMI1, NUDT11, PCDH19, SNN, RPL22, PRKAR2B, PEG3, H3-3B, VN1R107P, ZNF833P,
RBM39, DACH2, GPR173, FAM161A, MYT1, SLC25A27, PATZ1, SLITRK2, ZKSCAN2, ZNF738, BNIP3P9, SLC40A1, KMT5B, KLHL7, KDM3B, CARD8, MTSS1, LRCH2, CCNG2, TMEM35A, MMUT, PIP4K2B, ZNF790, CTD-2542C24.3, CBFA2T2,
CLK1, GABPA, GSE1, DCAF7, ZNF20, ZNF780B, CTPS2, ZNF555, ZNF534, SLC7A3, ELMOD2, PHC1, NLGN4X, ZNF880, RBMX, CGGBP1, GSTA4, PAN2, ZNF559-ZNF177, ZCCHC18, ZNF133, COA5, ZNF532, ST13, ZNF287,
MTNAP1, MIS12, RHBDL3, UBXN4, IPO5P1, WASH4P, ZNF507, VSTM2B, KIAA0408, LYSMD4, ZNF266, AC006449.1, AC006449.2, NINL, SIAH1, TSPYL4, HMGN3, ZNF682, ARMCX4, MTCYBP21, NPIPP1, COPG2, COX20, SEMA6D, TMX4
